Organism: Homo sapiens
Source: Gene Ontology annotations
Aspect: molecular function
Evidence codes: IEA electronic annotation; TAS traceable author statement

Genes annotated directly (1):
- NR3C1: enables, TAS PMID:8621628; IEA

GO term: nuclear glucocorticoid receptor activity
A nuclear receptor activity regulated by glucocorticoid binding and modulating the transcription of specific gene sets transcribed by RNA polymerase II.
Identifier: GO:0004883
Parent terms: is a nuclear steroid receptor activity
